Organism: Danio rerio
Source: Alliance of Genome Resources disease annotations (part 1 of 2)
Evidence codes: IEA electronic annotation

Associated genes (566):
- aacs: marker via orthology, IEA based on Aacs (Rno)
- abca1a: marker via orthology, IEA based on Abca1 (Rno) | implicated via orthology, IEA based on ABCA1 (Hsa)
- abca1b: implicated via orthology, IEA based on ABCA1 (Hsa)
- abcg5: marker via orthology, IEA based on Abcg5 (Rno)
- abcg8: implicated via orthology, IEA based on ABCG8 (Hsa)
- abhd4: implicated via orthology, IEA based on puml (Dme)
- acacb: marker via orthology, IEA based on Acacb (Rno)
- acat1: implicated via orthology, IEA based on kat-1 (Cel)
- ace: implicated via orthology, IEA based on ACE (Hsa)
- acox1: marker via orthology, IEA based on Acox1 (Rno)
- acp1 (acid phosphatase 1): implicated via orthology, IEA based on ACP1 (Hsa)
- acsl1a: marker via orthology, IEA based on ACSL1 (Hsa), Acsl1 (Rno)
- acsl1b: marker via orthology, IEA based on ACSL1 (Hsa), Acsl1 (Rno)
- ada: marker via orthology, IEA based on ADA (Hsa)
- adamts9: implicated via orthology, IEA based on gon-1 (Cel)
- adarb1a: implicated via orthology, IEA based on Adarb1 (Rno)
- adarb1b: implicated via orthology, IEA based on Adarb1 (Rno)
- adcy3a: implicated via orthology, IEA based on ADCY3 (Hsa)
- adcy3b (adenylate cyclase 3b): implicated via orthology, IEA based on ADCY3 (Hsa)
- adipoqa: marker via orthology, IEA based on ADIPOQ (Hsa), Adipoq (Rno)
- adipoqb: marker via orthology, IEA based on ADIPOQ (Hsa), Adipoq (Rno)
- adipor1a: marker via orthology, IEA based on ADIPOR1 (Hsa), Adipor1 (Rno)
- adipor1b: marker via orthology, IEA based on ADIPOR1 (Hsa), Adipor1 (Rno)
- adipor2: marker via orthology, IEA based on Adipor2 (Rno)
- adma (adrenomedullin a): marker via orthology, IEA based on ADM (Hsa)
- admb: marker via orthology, IEA based on ADM (Hsa)
- adora1b: marker via orthology, IEA based on ADORA1 (Hsa)
- adra2b: implicated via orthology, IEA based on ADRA2B (Hsa)
- adrb2a: implicated via orthology, IEA based on ADRB2 (Hsa)
- adrb2b: implicated via orthology, IEA based on ADRB2 (Hsa)
- adrb3a: implicated via orthology, IEA based on ADRB3 (Hsa)
- adrb3b: implicated via orthology, IEA based on ADRB3 (Hsa)
- aff4: implicated via orthology, IEA based on AFF4 (Hsa)
- agrp: implicated via orthology, IEA based on AGRP (Hsa) | marker via orthology, IEA based on AGRP (Hsa), Agrp (Rno)
- agt: implicated via orthology, IEA based on AGT (Hsa)
- ahi1 (Abelson helper integration site 1): marker via orthology, IEA based on AHI1 (Hsa)
- ahsgb: marker via orthology, IEA based on AHSG (Hsa)
- ak1: marker via orthology, IEA based on AK1 (Hsa)
- akt2: marker via orthology, IEA based on AKT2 (Hsa), Akt2 (Rno)
- aldh1a2: implicated via orthology, IEA based on alh-1 (Cel)
- aldh2.1: implicated via orthology, IEA based on alh-1 (Cel)
- aldh2.2: implicated via orthology, IEA based on alh-1 (Cel)
- alms1: implicated via orthology, IEA based on Alms1 (Mmu)
- alox12: marker via orthology, IEA based on Alox12 (Rno)
- alox5ap: marker via orthology, IEA based on ALOX5AP (Hsa)
- amh (anti-Mullerian hormone): marker via orthology, IEA based on AMH (Hsa)
- angptl6: implicated via orthology, IEA based on Angptl6 (Mmu)
- aoc2: implicated via orthology, IEA based on Aoc3 (Rno)
- apcs (amyloid P component, serum): marker via orthology, IEA based on Crp (Rno); IEA based on CRP (Hsa)
- apln: marker via orthology, IEA based on Apln (Rno)
- apoa1a: marker via orthology, IEA based on APOA1 (Hsa)
- apoa1b (apolipoprotein A1b): marker via orthology, IEA based on APOA1 (Hsa)
- apoba: marker via orthology, IEA based on APOB (Hsa)
- apobb.1: marker via orthology, IEA based on APOB (Hsa)
- apobb.2: marker via orthology, IEA based on APOB (Hsa)
- apoc1: implicated via orthology, IEA based on APOC1 (Hsa)
- apoc2: marker via orthology, IEA based on APOC2 (Hsa)
- apoda.1: implicated via orthology, IEA based on APOD (Hsa)
- apoda.2: implicated via orthology, IEA based on APOD (Hsa)
- apodb: implicated via orthology, IEA based on APOD (Hsa)
- apoea: marker via orthology, IEA based on APOE (Hsa)
- apoeb: marker via orthology, IEA based on APOE (Hsa)
- appa: marker via orthology, IEA based on APP (Hsa)
- appb: marker via orthology, IEA based on APP (Hsa)
- ar: implicated via orthology, IEA based on AR (Hsa); IEA based on Ar (Mmu)
- asip1: implicated via orthology, IEA based on a (Mmu)
- atp5f1b: implicated via orthology, IEA based on Atp5f1b (Rno)
- atp5f1c (ATP synthase F1 subunit gamma): marker via orthology, IEA based on ATP5F1C (Hsa)
- atp5f1d: implicated via orthology, IEA based on Atp5f1d (Rno)
- b2m: marker via orthology, IEA based on B2M (Hsa)
- bada: marker via orthology, IEA based on Bad (Rno)
- badb: marker via orthology, IEA based on Bad (Rno)
- bbs1: implicated via orthology, IEA based on BBS1 (Hsa), Bbs1 (Mmu), bbs-1 (Cel)
- bbs2: implicated via orthology, IEA based on BBS2 (Hsa)
- bbs4: implicated via orthology, IEA based on BBS4 (Hsa); IEA based on Bbs4 (Mmu)
- bcl2a (BCL2 apoptosis regulator a): marker via orthology, IEA based on Bcl2 (Rno)
- bdnf: marker via orthology, IEA based on BDNF (Hsa)
- bmp5 (bone morphogenetic protein 5): implicated via orthology, IEA based on gbb (Dme)
- bmp6: implicated via orthology, IEA based on gbb (Dme)
- bmp7a: implicated via orthology, IEA based on gbb (Dme)
- bmp7b: implicated via orthology, IEA based on gbb (Dme)
- bnip3: marker via orthology, IEA based on Bnip3 (Rno)
- c3a.1: implicated via orthology, IEA based on C3 (Rno)
- c3a.2: implicated via orthology, IEA based on C3 (Rno)
- c3a.4: implicated via orthology, IEA based on C3 (Rno)
- c5ar1: implicated via orthology, IEA based on C5ar1 (Rno)
- cadm2a: implicated via orthology, IEA based on CADM2 (Hsa)
- cadm2b: implicated via orthology, IEA based on CADM2 (Hsa)
- cahz (carbonic anhydrase): marker via orthology, IEA based on Ca3 (Rno)
- canx: marker via orthology, IEA based on CANX (Hsa)
- capn1: implicated via orthology, IEA based on CalpA (Dme)
- capn10 (calpain 10): implicated via orthology, IEA based on CAPN10 (Hsa)
- capn1a (calpain 1, (mu/I) large subunit a): implicated via orthology, IEA based on CalpA (Dme)
- capn1b: implicated via orthology, IEA based on CalpA (Dme)
- capn2a: implicated via orthology, IEA based on CalpA (Dme)
- capn2b: implicated via orthology, IEA based on CalpA (Dme)
- capn2l: implicated via orthology, IEA based on CalpA (Dme)
- capn3a: implicated via orthology, IEA based on CalpA (Dme)
- capn8: implicated via orthology, IEA based on CalpA (Dme)
- capn9: implicated via orthology, IEA based on CalpA (Dme)
- cart2: implicated via orthology, IEA based on CARTPT (Hsa) | marker via orthology, IEA based on Cartpt (Rno)
- cav1: marker via orthology, IEA based on Cav1 (Rno)
- cav2: marker via orthology, IEA based on Cav2 (Rno)
- cckar: implicated via orthology, IEA based on CCKAR (Hsa)
- ccl35.1: marker via orthology, IEA based on Ccl4 (Rno), Ccl5 (Rno)
- ccl35.2 (chemokine (C-C motif) ligand 35, duplicate 2): marker via orthology, IEA based on Ccl2 (Rno), Ccl4 (Rno), Ccl5 (Rno)
- ccl38.1: marker via orthology, IEA based on CCL2 (Hsa), CCL7 (Hsa), Ccl2 (Rno)
- ccl38.6: marker via orthology, IEA based on CCL2 (Hsa), CCL7 (Hsa), Ccl2 (Rno)
- ccr11.1: marker via orthology, IEA based on CCR3 (Hsa)
- ccr2: implicated via orthology, IEA based on CX3CR1 (Hsa)
- cd36: marker via orthology, IEA based on Cd36 (Rno)
- cd40 (CD40 molecule, TNF receptor superfamily member 5): implicated via orthology, IEA based on Cd40 (Rno)
- cd40lg: marker via orthology, IEA based on CD40LG (Hsa)
- cdk4: implicated via orthology, IEA based on CDK4 (Hsa)
- cdkn1bb: marker via orthology, IEA based on Cdkn1b (Rno)
- cfd: marker via orthology, IEA based on CFD (Hsa), Cfd (Rno)
- cidea: implicated via orthology, IEA based on CIDEA (Hsa)
- cnr1: implicated via orthology, IEA based on CNR1 (Hsa), Cnr1 (Rno) | marker via orthology, IEA based on Cnr1 (Rno)
- col1a1a: marker via orthology, IEA based on Col1a1 (Rno)
- col1a1b (collagen, type I, alpha 1b): marker via orthology, IEA based on Col1a1 (Rno)
- col4a1: marker via orthology, IEA based on Col4a1 (Rno)
- comta: implicated via orthology, IEA based on COMT (Hsa)
- comtb: implicated via orthology, IEA based on COMT (Hsa)
- coro7: implicated via orthology, IEA based on pod1 (Dme)
- cpb2: marker via orthology, IEA based on CPB2 (Hsa)
- cpe: implicated via orthology, IEA based on CPE (Hsa), Cpe (Mmu)
- cps1: marker via orthology, IEA based on Cps1 (Rno)
- cpt1aa: marker via orthology, IEA based on Cpt1a (Rno)
- crhb: implicated via orthology, IEA based on CRH (Hsa), Crh (Rno)
- crhbp: marker via orthology, IEA based on Crhbp (Rno)
- crhr1: implicated via orthology, IEA based on CRHR1 (Hsa)
- crp3: marker via orthology, IEA based on Crp (Rno); IEA based on CRP (Hsa)
- crp4: marker via orthology, IEA based on CRP (Hsa); IEA based on Crp (Rno)
- crp5: marker via orthology, IEA based on CRP (Hsa)
- crp6: marker via orthology, IEA based on CRP (Hsa); IEA based on Crp (Rno)
- crp7: marker via orthology, IEA based on CRP (Hsa); IEA based on Crp (Rno)
- cst3: marker via orthology, IEA based on CST3 (Hsa)
- ctnnb1: implicated via orthology, IEA based on arm (Dme)
- ctnnb2: implicated via orthology, IEA based on arm (Dme)
- ctsc: marker via orthology, IEA based on Ctsc (Rno)
- cyp27b1: implicated via orthology, IEA based on CYP27B1 (Hsa)
- cyp2r1: implicated via orthology, IEA based on CYP2R1 (Hsa)
- cyp2y3: marker via orthology, IEA based on Cyp2b1 (Rno)
- dchs1a: implicated via orthology, IEA based on ds (Dme)
- dchs1b: implicated via orthology, IEA based on ds (Dme)
- dchs2: implicated via orthology, IEA based on ds (Dme)
- dcn: marker via orthology, IEA based on Dcn (Rno)
- degs1: implicated via orthology, IEA based on ifc (Dme)
- dgat1a: implicated via orthology, IEA based on DGAT1 (Hsa)
- dgat1b: implicated via orthology, IEA based on DGAT1 (Hsa)
- dio2: implicated via orthology, IEA based on DIO2 (Hsa)
- dnah10 (dynein axonemal heavy chain 10): implicated via orthology, IEA based on Dhc98D (Dme)
- dnajc27: implicated via orthology, IEA based on DNAJC27 (Hsa)
- drd1b: marker via orthology, IEA based on Drd1 (Rno)
- drd2a: marker via orthology, IEA based on Drd2 (Rno) | implicated via orthology, IEA based on DRD2 (Hsa)
- drd2b: implicated via orthology, IEA based on DRD2 (Hsa) | marker via orthology, IEA based on Drd2 (Rno)
- drd4-rs: marker via orthology, IEA based on Drd4 (Rno)
- drd4b: marker via orthology, IEA based on Drd4 (Rno)
- edn1: implicated via orthology, IEA based on EDN1 (Hsa)
- ehd1a: marker via orthology, IEA based on Ehd1 (Rno)
- ehd1b: marker via orthology, IEA based on Ehd1 (Rno)
- eif6: implicated via orthology, IEA based on eif-6 (Cel)
- enpp1: implicated via orthology, IEA based on ENPP1 (Hsa)
- esr1: implicated via orthology, IEA based on Esr1 (Rno)
- esr2a (estrogen receptor 2a): implicated via orthology, IEA based on Esr2 (Rno)
- esr2b: implicated via orthology, IEA based on Esr2 (Rno)
- esrra: implicated via orthology, IEA based on ESRRA (Hsa)
- etv1: implicated via orthology, IEA based on Ets96B (Dme)
- etv4: implicated via orthology, IEA based on Ets96B (Dme)
- etv5a: implicated via orthology, IEA based on Ets96B (Dme)
- f2: marker via orthology, IEA based on F2 (Hsa)
- f7: implicated via orthology, IEA based on F7 (Hsa)
- f7i: implicated via orthology, IEA based on F7 (Hsa)
- faah: implicated via orthology, IEA based on FAAH (Hsa)
- fabp2: implicated via orthology, IEA based on FABP2 (Hsa)
- fabp3: marker via orthology, IEA based on FABP3 (Hsa)
- fads2: marker via orthology, IEA based on Fads1 (Rno)
- fam120a: implicated via orthology, IEA based on FAM120A (Hsa)
- fasn: marker via orthology, IEA based on FASN (Hsa)
- fat4 (FAT atypical cadherin 4): implicated via orthology, IEA based on ft (Dme)
- fgfr1a: marker via orthology, IEA based on FGFR1 (Hsa), Fgfr1 (Rno)
- fgfr1b: marker via orthology, IEA based on FGFR1 (Hsa), Fgfr1 (Rno)
- fgg: marker via orthology, IEA based on Fgg (Rno)
- flii: implicated via orthology, IEA based on fliI (Dme)
- foxo3a: marker via orthology, IEA based on Foxo3 (Rno)
- foxo3b: marker via orthology, IEA based on Foxo3 (Rno)
- fto: marker via orthology, IEA based on Fto (Rno) | implicated via orthology, IEA based on FTO (Hsa)
- g6pd (glucose-6-phosphate dehydrogenase): marker via orthology, IEA based on G6pd (Rno)
- gal: marker via orthology, IEA based on GAL (Hsa)
- galr1a: implicated via orthology, IEA based on GALR1 (Hsa)
- galr1b: implicated via orthology, IEA based on GALR1 (Hsa)
- gapdh: marker via orthology, IEA based on Gapdh (Rno)
- gckr: implicated via orthology, IEA based on GCKR (Hsa)
- gfpt1: implicated via orthology, IEA based on GFPT1 (Hsa)
- ghrl: implicated via orthology, IEA based on GHRL (Hsa)
- ghsra: implicated via orthology, IEA based on GHSR (Hsa)
- ghsrb: implicated via orthology, IEA based on GHSR (Hsa)
- gip: implicated via orthology, IEA based on GIP (Hsa) | marker via orthology, IEA based on GIP (Hsa), Gip (Rno)
- gipr (gastric inhibitory polypeptide receptor): marker via orthology, IEA based on GIPR (Hsa)
- gja5a: marker via orthology, IEA based on Gja5 (Rno)
- gja5b (gap junction protein, alpha 5b): marker via orthology, IEA based on Gja5 (Rno)
- glrx: marker via orthology, IEA based on Glrx (Rno)
- glula: implicated via orthology, IEA based on Glul (Rno)
- glulb: implicated via orthology, IEA based on Glul (Rno)
- gna11b: implicated via orthology, IEA based on Gαq (Dme)
- gnas: implicated via orthology, IEA based on GNAS (Hsa)
- gng12a (G protein subunit gamma 12a): implicated via orthology, IEA based on Gγ1 (Dme)
- gng12b: implicated via orthology, IEA based on Gγ1 (Dme)
- gng14: implicated via orthology, IEA based on Gγ1 (Dme)
- gng3: implicated via orthology, IEA based on Gγ1 (Dme)
- gng5: implicated via orthology, IEA based on Gγ1 (Dme)
- gng7: implicated via orthology, IEA based on Gγ1 (Dme)
- gng8: implicated via orthology, IEA based on Gγ1 (Dme)
- gngt1: implicated via orthology, IEA based on Gγ1 (Dme)
- gngt2a: implicated via orthology, IEA based on Gγ1 (Dme)
- gnl3 (G protein nucleolar 3): implicated via orthology, IEA based on nst-1 (Cel)
- gnl3l: implicated via orthology, IEA based on nst-1 (Cel)
- gnrhr1: implicated via orthology, IEA based on AkhR (Dme)
- gnrhr2: implicated via orthology, IEA based on AkhR (Dme)
- gnrhr3: implicated via orthology, IEA based on AkhR (Dme)
- gnrhr4: implicated via orthology, IEA based on AkhR (Dme)
- gorasp1a: implicated via orthology, IEA based on Grasp65 (Dme)
- gorasp1b: implicated via orthology, IEA based on Grasp65 (Dme)
- gorasp2 (golgi reassembly stacking protein 2): implicated via orthology, IEA based on Grasp65 (Dme)
- got2a (glutamic-oxaloacetic transaminase 2a, mitochondrial): marker via orthology, IEA based on Got2 (Rno)
- got2b: marker via orthology, IEA based on Got2 (Rno)
- gpr12: implicated via orthology, IEA based on Gpr12 (Mmu)
- gpx1a: marker via orthology, IEA based on Gpx1 (Rno)
- gpx1b: marker via orthology, IEA based on Gpx1 (Rno)
- gpx3: marker via orthology, IEA based on Gpx3 (Rno)
- gstm.1: implicated via orthology, IEA based on gst-10 (Cel)
- gstm.2 (glutathione S-transferase mu tandem duplicate 2): implicated via orthology, IEA based on gst-10 (Cel)
- gstp1.2: implicated via orthology, IEA based on gst-10 (Cel)
- gstt1a: marker via orthology, IEA based on Gstt1 (Rno)
- gucy2ca: implicated via orthology, IEA based on Gucy2c (Mmu)
- gucy2cb: implicated via orthology, IEA based on Gucy2c (Mmu)
- hadh: marker via orthology, IEA based on Hadh (Rno)
- hbl1 (hexose-binding lectin 1): implicated via orthology, IEA based on MBL2 (Hsa)
- hbl2: implicated via orthology, IEA based on MBL2 (Hsa)
- hbl4: implicated via orthology, IEA based on MBL2 (Hsa)
- hcrt: marker via orthology, IEA based on HCRT (Hsa), Hcrt (Rno)
- hdac4: marker via orthology, IEA based on HDAC4 (Hsa)
- hdac6: implicated via orthology, IEA based on HDAC6 (Dme)
- hgfa: marker via orthology, IEA based on HGF (Hsa)
- hgfb: marker via orthology, IEA based on HGF (Hsa)
- hif1aa: marker via orthology, IEA based on HIF1A (Hsa)
- hif1ab: marker via orthology, IEA based on HIF1A (Hsa)
- hk1: implicated via orthology, IEA based on Hk1 (Rno); IEA based on HK1 (Hsa)
- hk2 (hexokinase 2): implicated via orthology, IEA based on HK2 (Hsa) | marker via orthology, IEA based on Hk2 (Rno)
- hmgcs1 (3-hydroxy-3-methylglutaryl-CoA synthase 1 (soluble)): marker via orthology, IEA based on Hmgcs1 (Rno)
- hnf4a: implicated via orthology, IEA based on nhr-49 (Cel)
- hnf4b: implicated via orthology, IEA based on nhr-49 (Cel)
- hp (haptoglobin): implicated via orthology, IEA based on Hp (Rno) | marker via orthology, IEA based on HP (Hsa), Hp (Rno)
- hrh3: implicated via orthology, IEA based on Hrh3 (Rno)
- hsd11b1la: marker via orthology, IEA based on HSD11B1 (Hsa) | implicated via orthology, IEA based on Hsd11b1 (Rno)
- hsd11b2: implicated via orthology, IEA based on HSD11B2 (Hsa) | marker via orthology, IEA based on Hsd11b2 (Rno)
- hsd17b12a: implicated via orthology, IEA based on let-767 (Cel)
- hsd17b12b: implicated via orthology, IEA based on let-767 (Cel)
- hsd17b4: implicated via orthology, IEA based on dhs-28 (Cel), maoc-1 (Cel)
- hsp70.1: implicated via orthology, IEA based on HSPA1B (Hsa)
- hsp70.3: implicated via orthology, IEA based on HSPA1B (Hsa)
- hsp70l: implicated via orthology, IEA based on HSPA1B (Hsa)
- hspa1b: implicated via orthology, IEA based on HSPA1B (Hsa)
- htr1b: marker via orthology, IEA based on Htr1b (Rno)
- htr2aa: implicated via orthology, IEA based on HTR2A (Hsa)
- htr2ab (5-hydroxytryptamine receptor 2Ab): implicated via orthology, IEA based on HTR2A (Hsa)
- htr2cl1: implicated via orthology, IEA based on HTR2C (Hsa)
- htr2cl2: implicated via orthology, IEA based on HTR2C (Hsa)
- icam3: marker via orthology, IEA based on ICAM1 (Hsa), Icam1 (Rno)
- ifng1 (interferon gamma 1): marker via orthology, IEA based on Ifng (Rno)
- igf1ra: marker via orthology, IEA based on Igf1r (Rno)
- igf1rb: marker via orthology, IEA based on Igf1r (Rno)
- igfbp2a (insulin like growth factor binding protein 2a): implicated via orthology, IEA based on IGFBP2 (Hsa)
- igfbp2b: implicated via orthology, IEA based on IGFBP2 (Hsa)
- igfbp3 (insulin like growth factor binding protein 3): marker via orthology, IEA based on Igfbp3 (Rno)
- igfbp6a: implicated via orthology, IEA based on IGFBP6 (Hsa)
- igfbp6b: implicated via orthology, IEA based on IGFBP6 (Hsa)
- il10: marker via orthology, IEA based on IL10 (Hsa), Il10 (Rno)
- il15: marker via orthology, IEA based on IL15 (Hsa)
- il1b: marker via orthology, IEA based on IL1B (Hsa), Il1b (Rno)
- il1fma: marker via orthology, IEA based on IL1RN (Hsa)
- il6: marker via orthology, IEA based on IL6 (Hsa), Il6 (Rno); IEA based on Il6 (Rno) | implicated via orthology, IEA based on IL6 (Hsa)
- il6r: marker via orthology, IEA based on IL6R (Hsa) | implicated via orthology, IEA based on IL6R (Hsa)
- inpp5e: marker via orthology, IEA based on Inpp5e (Rno)
- inppl1a: implicated via orthology, IEA based on INPPL1 (Hsa)
- ins: implicated via orthology, IEA based on INS (Hsa)
- insb: implicated via orthology, IEA based on INS (Hsa)
- insig1: marker via orthology, IEA based on Insig1 (Rno)
- insra (insulin receptor a): implicated via orthology, IEA based on INSR (Hsa)

Disease: obesity
An overnutrition that is characterized by excess body fat, traditionally defined as an elevated ratio of weight to height (specifically 30 kilograms per meter squared), has material basis in a multifactorial etiology related to excess nutrition intake, decreased caloric utilization, and genetic susceptibility, and possibly medications and certain disorders of metabolism, endocrine function, and mental illness.
Identifier: DOID:9970
Synonyms: obesity disorder
Parent terms: is a overnutrition; is a Overweight
Child terms with annotated genes: Borjeson-Forssman-Lehmann syndrome (1); early-onset obesity, adrenal insufficiency, and red hair (2); MEHMO syndrome (1); Wilson-Turner syndrome (2); Clark-Baraitser syndrome (1); Cohen syndrome (2); proprotein convertase 1/3 deficiency (1); morbid obesity (39); Prader-Willi syndrome (8); Abdominal Obesity (23)
